Organism: Homo sapiens
Source: ChEA3 tissue library, heart
Content: genes co-expressed with the factor in samples of this tissue

Co-expressed genes (300):
RP11-599B13.9, ADAM2, NPBWR2, CUBNP2, CTC-461H2.2, RARRES2P2, MTND4P4, RP11-468N14.7, IGHV3OR16-16, ASIC5, CTD-2139B15.1, TOPAZ1, RP11-468N14.09, AC068135.1, OR14L1, RP11-787D11.1, RP11-626A5.2, CTD-2005D20.1, RP11-611O2.2, BNIP3P23, RP11-63K6.5, RP11-3L10.2, SLC25A5P4, CEACAM18, COX6A1P3,
RP3-407E4.2, RP11-430A19.2, RP11-775B15.3, VN1R46P, CHAT, RP11-455B2.9, OR5H5P, KLK15, PAGE1, TRAV25, RP11-21C4.4, RP11-81M19.1, COX6CP11, RP11-536C10.20, REXO1L8P, GSTA8P, MTND6P20, RP11-701B6.1, RP11-568G20.2, ART2BP, RP11-140I16.2, RP11-451H23.2, CTC-339O9.2, TRIM15, OR9G4,
RP11-325M4.2, MBD3L3, AC009477.7, CDRT15P2, OR8C1P, CFL1P7, GARIN3, RP11-337C18.4, TBL1YP1, TRIM49B, DADB-110M10.7, XXBAC-BPG32J3.19, OR8D2, FAM166AP7, DUX4L16, SLC25A6P6, CTB-118P15.3, RP11-432M8.11, CRYGC, IL17A, RP11-726G23.3, MTND1P28, IGLV2-5, FAM166AP6, RP11-500M10.1,
DUX4L17, TSPY13P, NDUFA5P5, AC084121.14, PRPS1L1, OR4E1, NF1P4, ECM1P1, RP3-407E4.3, OR9I1, DEFB103A, IFNL1, RPL7AP56, IGHV7-34-1, RP11-736N17.9, C20orf173, RBMY1J, CARS1P2, RP3-492P14.2, SNX19P1, RP11-496D1.2, PRELID3BP11, RP11-323I14__A.1, FCF1P10, RP11-490D19.11,
RP11-277J24.1, RP4-799G3.1, AQP12A, RP11-759A9.2, RP11-158L12.2, RP11-723C11.2, RP11-769N22.2, RPS14P7, SCGB1C2, RP11-575G13.3, PNPT1P2, CYP4F34P, OR8B3, MAGEB1, RP4-604G5.3, OFD1P8Y, AC010086.1, CRYGA, MTCO1P54, MBD3L2, RP11-468N14.6, RP11-109E12.4, COX6CP3, DUXAP11, ABC7-481722F1.1,
KRTAP24-1, OR4D5, SGO1P2, RP11-697G4.4, TSPY8, RP11-638D14.1, GUSBP12, RP11-48L13.1, RP11-60E8.3, RP11-142I2.1, OR5D17P, RP4-717M23.2, RP11-435P24.2, RP11-345P4.11, AC093698.4, AC074290.1, AC013410.2, AC092162.2, ANKRD54P1, VN1R35P, RAD17P1, RPS6P23, KB-1582A10.1, GPR31, IGHV3OR16-12,
CRISP1, PRAMEF11, IGLV2-28, CSF2RBP1, RP11-89C3.2, ZCCHC13, OR1D4, IL9RP2, MARK2P11, KRTAP19-7, AC018693.5, PRSS3P1, AC010153.3, CTC-457E21.4, DPPA5P2, IGLV3-7, LARP1BP2, LCE4A, OR4A16, PRYP4, RP11-401E14.3, RP11-669M2.2, RP11-707M1.9, SETD6P1, RBMY1B,
RP11-93K22.7, OR8D4, BUD31P1, KRTAP23-1, GAPDHP53, PRAMEF22, RPSAP35, RP11-274M17.2, OR10AH1P, RP11-266I3.8, AC018717.2, AC084121.17, RP11-21I4.2, TRAV1-1, COX6CP4, RP11-218D6.3, OR52K1, MRGPRX1, RP5-1033K19.2, MTCYBP10, OR52M2P, TRAV8-7, RP11-12N13.2, CTD-2057J6.2, RP11-98L5.5,
OR8B2, RP11-647P12.2, TRBV23OR9-2, RP11-736G13.2, CTC-447K7.1, OR8B4, RP11-317O24.3, RP11-179H18.8, VN1R10P, RP3-477M7.6, HMGN2P26, RP1-144F13.4, PSMA3P1, MTCO1P43, RP11-560L11.1, HPRT1P2, RP11-44F14.4, TRIM51FP, IGHVIII-20-2, RP4-775C13.3, CTC-311G1.1, AC018865.11, MTCO3P31, WBP1LP12, RP11-618I10.1,
AC009161.1, CTC-233O10.1, RP11-589F4.2, AC008984.7, DEFA9P, MRPS11P1, OR5B1P, RP11-170L3.5, RP11-79C6.1, RP5-1068H6.1, SLC5A4P1, YWHAQP9, GRAMD4P5, SAPCD2P4, AC017081.2, RP11-762N20.1, KRTAP5-3, RP13-644M16.2, CRIPTOP1, OR52Z1, RP11-134L4.2, TRIM51HP, NDUFB2P1, PIEZO1P2, GLULP6,
AC007326.9, AC016907.2, RP11-282M24.1, SIAH1P1, AC006390.4, TRAV31, FAM90A9, AC104843.4, SNAI1P1, AC010731.6, RPS27P12, EFL1P2, RP11-76N22.1, C1QL1P1, CTD-2358C21.2, MSANTD2P1, RFPL4AP7, RP11-432M8.6, RP11-536C10.10, RP11-643N23.1, RP5-964H19.2, ZACNP1, OR5BL1P, TRIM77BP, CTB-47B8.4,
OR5H14, RP11-405F3.2, CH17-38B12.4, TUBB4BP6, SMIM11P1, JCHAINP1, CST9LP1, RP11-518K17.4, LRRC34P1, KRTAP4-1, RPL7P2, DUTP3, TAAR9, OR6C69P, OR2A41P, RP11-210L7.1, CST8, MTATP6P31, RP11-18B16.1, CDCA4P3, MSRB1P1, BPIFB6, OR10D5P, RP11-557C9.1, RP1-273P12.1

Transcription factor: PTF1A (pancreas associated transcription factor 1a)
